Organism: Homo sapiens
Source: Enrichr library BioPlex 2017
Set type: proteins that physically interact with the named protein or belong to its complex
Resource: http://bioplex.hms.harvard.edu/

Genes (17):
- MTA2 (metastasis associated 1 family member 2)
- CLTCL1 (clathrin heavy chain like 1)
- ASH2L (ASH2 like, histone lysine methyltransferase complex subunit)
- GGPS1 (geranylgeranyl diphosphate synthase 1)
- GRN (granulin precursor)
- PSME3 (proteasome activator subunit 3)
- EPDR1 (ependymin related 1)
- PSME3IP1 (proteasome activator subunit 3 interacting protein 1)
- PMPCB (peptidase, mitochondrial processing subunit beta)
- RMI1 (RecQ mediated genome instability 1)
- PSMG3 (proteasome assembly chaperone 3)
- NUDT8 (nudix hydrolase 8)
- PSMG4 (proteasome assembly chaperone 4)
- MMADHC (metabolism of cobalamin associated D)
- TOP3A (DNA topoisomerase III alpha)
- PMPCA (peptidase, mitochondrial processing subunit alpha)
- RMI2 (RecQ mediated genome instability 2)

Gene list: CCDC69
